generation of catalytic spliceosome for first transesterification step
Canis lupus familiaris, Gene Ontology annotations

Formation of a catalytic spliceosome complex ready to perform the first splicing reaction. This occurs by an ATP-dependent conformational change of the pre-catalytic spliceosome.

Identifier: GO:0000349
Synonyms: formation of catalytic spliceosome for first transesterification step
Parent terms: is a protein-RNA complex assembly; part of spliceosomal conformational changes to generate catalytic conformation
Aspect: biological process
Evidence codes: IBA biological aspect of ancestor; IEA electronic annotation

Genes annotated directly (2):
- XAB2 (XPA binding protein 2): involved in, IBA; IEA
- YJU2 (YJU2 splicing factor homolog): involved in, IEA
